Organism: Homo sapiens
Source: miEAA, NPInter mature

microRNAs (81):
- hsa-miR-193a-3p
- hsa-miR-626
- hsa-miR-3163
- hsa-miR-3144-3p
- hsa-miR-7-2-3p
- hsa-miR-4251
- hsa-miR-568
- hsa-miR-103a-2-5p
- hsa-miR-374a-3p
- hsa-miR-548a-5p
- hsa-miR-4311
- hsa-miR-543
- hsa-miR-3117-3p
- hsa-miR-559
- hsa-miR-20b-3p
- hsa-miR-526b-3p
- hsa-miR-511-5p
- hsa-miR-556-3p
- hsa-miR-3120-3p
- hsa-miR-142-3p
- hsa-miR-5195-3p
- hsa-miR-373-3p
- hsa-miR-4282
- hsa-miR-466
- hsa-miR-4313
- hsa-miR-221-3p
- hsa-miR-153-3p
- hsa-miR-675-3p
- hsa-miR-20a-3p
- hsa-miR-300
- hsa-miR-93-3p
- hsa-miR-545-3p
- hsa-miR-616-3p
- hsa-miR-106b-3p
- hsa-miR-106a-3p
- hsa-miR-145-3p
- hsa-miR-19b-1-5p
- hsa-miR-1197
- hsa-miR-128-3p
- hsa-miR-548c-3p
- hsa-miR-450b-3p
- hsa-miR-3185
- hsa-miR-548b-3p
- hsa-miR-324-3p
- hsa-miR-217-5p
- hsa-miR-16-2-3p
- hsa-miR-150-3p
- hsa-miR-548h-5p
- hsa-miR-218-1-3p
- hsa-miR-513a-3p
- hsa-miR-382-5p
- hsa-miR-548i
- hsa-miR-4262
- hsa-miR-17-3p
- hsa-miR-448
- hsa-miR-203a-3p
- hsa-miR-302c-3p
- hsa-miR-411-3p
- hsa-miR-944
- hsa-miR-606
- hsa-miR-548p
- hsa-miR-147b-3p
- hsa-miR-381-3p
- hsa-miR-516a-3p
- hsa-miR-512-3p
- hsa-miR-1224-3p
- hsa-miR-1279
- hsa-miR-130a-3p
- hsa-miR-1248
- hsa-miR-374b-3p
- hsa-miR-431-3p
- hsa-miR-548d-3p
- hsa-miR-500a-3p
- hsa-miR-181b-3p
- hsa-miR-548w
- hsa-miR-376c-3p
- hsa-miR-590-3p
- hsa-miR-607
- hsa-miR-195-3p
- hsa-miR-548j-5p
- hsa-miR-130b-3p

microRNA set: SPOPL
